# chronic mucocutaneous candidiasis

Organism: Rattus norvegicus
Source: Alliance of Genome Resources disease annotations
Evidence codes: IEA electronic annotation

A candidiasis that refers to a heterogeneous group of disorders characterized by recurrent or persistent superficial fungal infections located in skin, located in mucous membrane, or located in nail due to T-cell defects, has-agent Candida species and has symptom scaling of skin lesions, has symptom thickening of nails, has symptom swollen periungal tissue, and has symptom scarring of the scalp.

Associated genes (5):
- Clec7a (C-type lectin domain containing 7A): implicated via orthology, IEA based on CLEC7A (Hsa)
- Il17f (interleukin 17F): implicated via orthology, IEA based on IL17F (Hsa)
- Il17rc (interleukin 17 receptor C): implicated via orthology, IEA based on IL17RC (Hsa)
- Mapk8 (mitogen-activated protein kinase 8): implicated via orthology, IEA based on MAPK8 (Hsa)
- Traf3ip2 (Traf3 interacting protein 2): implicated via orthology, IEA based on TRAF3IP2 (Hsa)

Further genes annotated to more specific terms (3):
- Il17ra (interleukin 17 receptor A)
- Stat1 (signal transducer and activator of transcription 1)
- Stat4 (signal transducer and activator of transcription 4)

Identifier: DOID:2058
Synonyms: chronic mucocutaneous candidiases
Parent terms: is a candidiasis; is a dermatomycosis; is a nail disease
Child terms with annotated genes: immunodeficiency 31C (2); immunodeficiency 51 (1)
